# endophthalmitis

Organism: Homo sapiens
Source: Harmonizome dataset DISEASES Text-mining Gene-Disease Association Evidence Scores
Set type: disease
Association: gene-disease associations from automated text-mining of biomedical literature
Measurement: association by text-mining

A globe disease that is characterized by inflammation of the inside of the eye. (Human Disease Ontology, DOID_4692)

Genes (85):
VEGFA PLAT VIT FGGY PRAMEF10 ARHGEF16 PER2 MPO LRRC38 CRYGS MCOLN1 MGST1 IVD PRF1 WRAP73 PITPNM1 FBXO7 HTRA3 TLR2 KCNK2 IGLV3-10 LYZ INVS LPIN1 NADK
KRT3 HVCN1 IL6 CDK11A ADAR ESCO2 EED B4GALNT2 PRB3 WDR11 SUCLG2 DEFB1 CAT KIF1B MCF2 CD4 IFITM2 USF2 FES DHX9 TNF MEGF6 PER1 HMGB1 PLA2G6
PRRC2A UROS TSPO GPR162 MLXIPL SLC6A1 SLPI KAT5 TLR5 OR10T2 ITGA2 CCNE1 SPG7 CCL3 TLR1 TRAF6 SUMF2 LY96 CXCL2 BBS2 CFP RPE65 IL1B CD79A DCXR
PPT1 HSD11B2 NR0B1 C4A GC FASLG SAG MUC5B C5AR1 DECR1
